Organism: Schizosaccharomyces pombe
Source: Gene Ontology annotations
Aspect: biological process
Evidence codes: IEA electronic annotation

Genes annotated directly (1):
- SPOM_SPBC887.17 (transmembrane transporter): involved in, IEA

Further genes annotated to more specific terms (1):
ggc1

GO term: purine nucleobase transmembrane transport
The process in which a purine nucleobase is transported across a membrane.
Identifier: GO:1904823
Parent terms: is a purine nucleobase transport; is a purine-containing compound transmembrane transport
Child terms with annotated genes: adenine import across plasma membrane (1); guanine transmembrane transport (2)
